Organism: Drosophila melanogaster
Source: Alliance of Genome Resources curated wild-type expression

Genes expressed here (3):
- SerT (Serotonin transporter): (adult stage, in situ reporter) PMID:30799021
- Trhn (Tryptophan hydroxylase neuronal): (adult stage, in situ reporter) PMID:30799021
- Vmat (Vesicular monoamine transporter): (adult stage, in situ reporter) PMID:32314735

Further genes annotated to more specific terms (14):
- 5-HT1A (5-hydroxytryptamine (serotonin) receptor 1A)
- Abd-B (Abdominal B)
- amn (amnesiac)
- ChAT (Choline acetyltransferase)
- Ddc (Dopa decarboxylase)
- Delta (delta)
- EcR (Ecdysone receptor)
- esg (escargot)
- fru (fruitless)
- Gad1 (Glutamic acid decarboxylase 1)
- Hn (Henna)
- Ilp7 (Insulin-like peptide 7)
- ple (pale)
- TrpA1 (Transient receptor potential cation channel A1)

Structure: adult serotonergic neuron
Any serotonergic neuron of the adult.
Identifier: FBbt:00049526
Synonyms: adult 5-HT neuron; adult serotonin neuron
Parent terms: is a serotonergic neuron; is a adult aminergic neuron
Child terms with annotated genes: mushroom body dorsal paired medial cell (6); AC thermosensory neuron (3); adult serotonergic LP2 neuron (4); adult CSD interneuron (2); adult serotonergic LP3 neuron (2); adult serotonergic SE neuron (2); adult serotonergic ALP neuron (2); adult serotonergic ADMP neuron (1); adult serotonergic PMP neuron (3); serotonergic abdominal giant (male) neuron (2); adult serotonergic PLP neuron (4); adult serotonergic T3 neuron (2); adult serotonergic T2 neuron (3); adult serotonergic T1 neuron (2)
